Organism: Homo sapiens
Source: Harmonizome dataset Pathway Commons Protein-Protein Interactions
Set type: interacting protein
Association: protein-protein associations from low-throughput or high-throughput protein-protein interaction data
Measurement: association by data aggregation

Genes (11):
ATP5F1B, CYCS, CYP11A1, CYP11B2, FDX2, FDXR, HNF4A, NR4A2, PRKAB2, TAF1, UBC

Set: FDX1
ferredoxin 1. This gene encodes a small iron-sulfur protein that transfers electrons from NADPH through ferredoxin reductase to mitochondrial cytochrome P450, involved in steroid, vitamin D, and bile acid metabolism. Pseudogenes of this functional gene are found on chromosomes 20 and 21. [provided by RefSeq, Aug 2011] (NCBI Entrez Gene Database, 2230)
Link: http://www.ncbi.nlm.nih.gov/gene/2230
